# regulation of macromolecule metabolic process

Organism: Homo sapiens
Source: Harmonizome dataset GO Biological Process Annotations 2025
Set type: biological process
Association: gene-biological process associations from curated gene annotations
Measurement: association by literature curation

Any process that modulates the frequency, rate or extent of the chemical reactions and pathways involving macromolecules, any molecule of high relative molecular mass, the structure of which essentially comprises the multiple repetition of units derived, actually or conceptually, from molecules of low relative molecular mass. (Gene Ontology, GO_0060255)

Genes (15):
- KIF16B (kinesin family member 16B)
- LDLR (low density lipoprotein receptor)
- CNDP1 (carnosine dipeptidase 1)
- MTMR1 (myotubularin related protein 1)
- MTMR9 (myotubularin related protein 9)
- TBC1D16 (TBC1 domain family member 16)
- MTMR2 (myotubularin related protein 2)
- LAMTOR1 (late endosomal/lysosomal adaptor, MAPK and MTOR activator 1)
- APOE (apolipoprotein E)
- NOVA2 (NOVA alternative splicing regulator 2)
- PM20D2 (peptidase M20 domain containing 2)
- VPS35 (VPS35 retromer complex component)
- MTMR3 (myotubularin related protein 3)
- SSH1 (slingshot protein phosphatase 1)
- SYNGAP1 (synaptic Ras GTPase activating protein 1)

Link: http://amigo.geneontology.org/amigo/term/GO:0060255
